Abnormal Saccadic Eye Movement
Homo sapiens, Harmonizome dataset DisGeNET Gene-Disease Associations

Link: https://www.disgenet.org/browser/0/1/0/C0234649
Set type: disease
Association: gene-disease associations curated from genetic association studies
Measurement: genetic association by data aggregation from genome-wide association and other genetic association studies

Genes (17):
- C19orf12 (chromosome 19 open reading frame 12)
- CSF1R (colony stimulating factor 1 receptor)
- FXN (frataxin)
- GBA2 (glucosylceramidase beta 2)
- INPP5E (inositol polyphosphate-5-phosphatase E)
- ITPR1 (inositol 1,4,5-trisphosphate receptor type 1)
- KIF1A (kinesin family member 1A)
- MAPT (microtubule associated protein tau)
- NDUFAF3 (NADH:ubiquinone oxidoreductase complex assembly factor 3)
- NDUFB8 (NADH:ubiquinone oxidoreductase subunit B8)
- NDUFS2 (NADH:ubiquinone oxidoreductase core subunit S2)
- PNKP (polynucleotide kinase 3'-phosphatase)
- SCO2 (synthesis of cytochrome C oxidase 2)
- SCP2 (sterol carrier protein 2)
- SURF1 (SURF1 cytochrome c oxidase assembly factor)
- TMEM216 (transmembrane protein 216)
- TUBB3 (tubulin beta 3 class III)
